# Norfloxacin

Organism: Homo sapiens
Source: Enrichr library IDG Drug Targets 2022
Set type: protein targets of a drug or compound
Resource: https://drugcentral.org/

Genes (18):
- GABRG2 (gamma-aminobutyric acid type A receptor subunit gamma2)
- GABRG1 (gamma-aminobutyric acid type A receptor subunit gamma1)
- GABRQ (gamma-aminobutyric acid type A receptor subunit theta)
- GABRB2 (gamma-aminobutyric acid type A receptor subunit beta2)
- GABRA3 (gamma-aminobutyric acid type A receptor subunit alpha3)
- GABRA5 (gamma-aminobutyric acid type A receptor subunit alpha5)
- TOP2B (DNA topoisomerase II beta)
- GABRB1 (gamma-aminobutyric acid type A receptor subunit beta1)
- GABRA2 (gamma-aminobutyric acid type A receptor subunit alpha2)
- GABRE (gamma-aminobutyric acid type A receptor subunit epsilon)
- GABRP (gamma-aminobutyric acid type A receptor subunit pi)
- SLC47A1 (solute carrier family 47 member 1)
- GABRB3 (gamma-aminobutyric acid type A receptor subunit beta3)
- GABRA6 (gamma-aminobutyric acid type A receptor subunit alpha6)
- GABRA4 (gamma-aminobutyric acid type A receptor subunit alpha4)
- GABRD (gamma-aminobutyric acid type A receptor subunit delta)
- GABRA1 (gamma-aminobutyric acid type A receptor subunit alpha1)
- GABRG3 (gamma-aminobutyric acid type A receptor subunit gamma3)
